HMX2 (H6 family homeobox 2)
Homo sapiens, ChEA3, GTEx co-expression library

Content: the 300 genes whose expression follows the factor's most closely across GTEx samples

Co-expressed genes (298):
HMX3, LINC01307, IRF4, LGALS14, TNFSF11, BFSP2, TNFRSF8, FAM111B, BTLA, GLYATL1B, TNFRSF17, TLR7, MCM2, GPR15, PAX5, TNFRSF13B, LTA, POU2AF1, CSTF3-DT, CLEC17A, SLAMF1, SLAMF7, FCRLA, LRP8-DT, CD70,
XXYLT1-AS2, IL21R, RUMY4, ESCO2, LINC00996, LINC01694, FCER2, PNOC, CD80, RAD54B, TNF, CD226, PLEKHG7, LY75, IKZF3, CLECL1, MIR155HG, TCL1A, CCR8, OAS2, MCOLN2, GCSAM, E2F7, GPR55, HMHB1,
ATAD5, EBI3, TLR10, MIR3681HG, RUMY2, IL4I1, GSDME, PIK3CD-AS2, RFC3, TTF2, LINC01732, SPN, HLA-DPB2, IL9R, SNX25, VASH2, MIR3142HG, P2RY10, PRDM13, DEPDC1B, LINC01056, MKI67, BCAS4, XRCC2, LINC00158,
HLA-DQA1, HELLS, MYBL2, ZNF724, MND1, EED, PIF1, TEX9, CD48, POLQ, TMSB4X, TSPAN33, ZNF878, BFSP2-AS1, PLCG2, TYMS, TNFSF9, LINC01572, LINC02539, PAICS, ORC6, PCNA, RRM2, TMEM277P, CENPM,
OFCC1, DTL, NUSAP1, WDHD1, ZNF695, RAD51AP1, MTFR2, NEUROG2, SCARNA9, NCAPD2, BORA, EAF2, LPXN, HMSD, AICDA, MAD2L1, GINS2, BRCA2, LINC01215, CCDC26, IKZF2, SGO1, STAT1, PCLAF, LINC01258,
AURKB, RUMY1, EXO1, STIL, FEN1, MCM3, RFX3-DT, BLNK, ANKRD33B, ORC1, OCSTAMP, EIF2AK2, RNU5A-1, FAM215A, APELA, B3GNT2, IFIH1, EGOT, PPAT, SPIB, MIR5195, FAM30A, TMPO, CLNK, FBXO5,
DNA2, STAP1, WDFY4, CD40, GINS4, CCL22, EME1, GAPDH, ZWINT, CCT8, LINC01033, NUP210, CCR7, IRF5, IFI44L, NCAPG, CENPH, AP1S3, UBL7-DT, MIXL1, OGFRP1, ADGRF3, CENPK, EML2-AS1, WDR76,
TLK1, WNT10A, TRAF1, MCM5, ZNF318, LINC03040, PI4K2B, BUB3, SMC2, ETV3L, BUB1, PMAIP1, SEPTIN6, KCNQ5-IT1, NEK6, CCNI2, SPC25, LINC01749, USP18, KIFC1, RPA3, PGAM1, ITGA4, CDT1, AGPAT5,
DLGAP4-AS1, HMMR, IL23R, TEDC2, APOBEC3H, SCIMP, SKA1, VRK1, ALG10, CDK1, CPOX, IFNA2, BLM, SEMA7A, NFKBIE, RAN, SASS6, TEC, RFC5, ENTPD1, LINC01399, CD79A, NCAPH, ZCCHC7, LMNB1,
TIFA, ENO1, CENPA, FANCB, ERCC6L, PARP1, ANGPTL6, TOPBP1, MCM10, RFC4, CHEK1, TRAF3, FIRRE, MX1, KIF14, OAS3, KIF11, BTK, ITGB7, ZGRF1, EDEM1, LINC02090, SLX4IP, PRIM1, HMGB2,
BUB1B, DLGAP5, TNFRSF13C, IRAG2, RNGTT, ASF1B, CENPI, HVCN1, SNRPD1, PGK1, TRIM61, TTC41P, SUZ12, C5orf34, HLA-DOA, MCM4, PRR11, BRI3BP, RAD54L, TCF19, ERH, RFX5, HJURP, TUBB, FANCI,
RHEBL1, UBR5, DSCC1, BRIP1, TMEM131L, AHRR, LINC00471, CHRNA5, FLVCR1-DT, OR2T3, CENPE, CCNF, UBE2J1, ADGRG5, MASTL, NIN, HASPIN, CIP2A, SIT1, KRT19P2, FFAR1, HLA-DRA, UBE2T
